GO term: dolichol phosphate mannose biosynthetic process
Species: Drosophila melanogaster
Database: Gene Ontology annotations
Description: The chemical reactions and pathways resulting in the formation of dolichol phosphate mannose.
Identifier: GO:0180047
Synonyms: Dol-P-Man biosynthesis; dolichol phosphate mannose biosynthesis; dolichol-P-mannose biosynthesis
Parent terms: is a phospholipid biosynthetic process; is a glycolipid biosynthetic process; is a terpenoid biosynthetic process
Aspect: biological process
Evidence codes: IEA electronic annotation; ISS sequence or structural similarity; NAS non-traceable author statement

Genes annotated directly (3):
- Dpm2 (Dolichyl-phosphate mannosyltransferase subunit 2): involved in, NAS PMID:36166480; IEA; ISS
- Dpm1 (Dolichyl-phosphate mannosyltransferase subunit 1): involved in, NAS PMID:36166480; ISS
- Dpm3 (Dolichyl-phosphate mannosyltransferase subunit 3): involved in, ISS
